# pharynx squamous cell carcinoma

Organism: Drosophila melanogaster
Source: Alliance of Genome Resources disease annotations
Evidence codes: IEA electronic annotation

A pharynx cancer that has material basis in squamous cells.

Associated genes (2):
- CG4332 (uncharacterized protein): implicated via orthology, IEA based on CLPTM1L (Hsa)
- Cortactin (cortactin): implicated via orthology, IEA based on CTTN (Hsa)

Further genes annotated to more specific terms (2):
btl, htl

Identifier: DOID:0050921
Synonyms: pharyngeal squamous cell carcinoma
Parent terms: is a pharynx cancer; is a squamous cell carcinoma
Child terms with annotated genes: tonsil squamous cell carcinoma (2)
